# midbrain-hindbrain boundary maturation during brain development

Organism: Rattus norvegicus
Source: Gene Ontology annotations
Aspect: biological process
Evidence codes: ISO sequence orthology

A developmental process occurring after the brain has been specified along the neural axis that is required for the midbrain-hindbrain boundary to attain its fully functional state. The midbrain-hindbrain domain of the embryonic brain is comprised of the mesencephalic vesicle and the first rhombencephalic vesicle at early somitogenesis stages. An organizing center at the boundary patterns the midbrain and hindbrain primordia of the neural plate.

Genes annotated directly (1):
- Wnt1 (Wnt family member 1): acts upstream of or within, ISO

Identifier: GO:0022004
Parent terms: is a multicellular organismal process; part of midbrain-hindbrain boundary maturation
